docetaxel
Homo sapiens, Harmonizome dataset CTD Gene-Chemical Interactions

Link: http://ctdbase.org/detail.go?type=chem&acc=C067311
Set type: chemical
Association: gene-chemical associations by manual literature curation
Measurement: association by literature curation

Genes (87):
- ABCB1 (ATP binding cassette subfamily B member 1)
- ABCC1 (ATP binding cassette subfamily C member 1 (ABCC1 blood group))
- ABCC2 (ATP binding cassette subfamily C member 2)
- ABCC6 (ATP binding cassette subfamily C member 6)
- ABCG1 (ATP binding cassette subfamily G member 1)
- ACO2 (aconitase 2)
- AKT1 (AKT serine/threonine kinase 1)
- ALDOA (aldolase, fructose-bisphosphate A)
- AR (androgen receptor)
- BAD (BCL2 associated agonist of cell death)
- BAK1 (BCL2 antagonist/killer 1)
- BAX (BCL2 associated X, apoptosis regulator)
- BCL2 (BCL2 apoptosis regulator)
- BCL2L1 (BCL2 like 1)
- BCL2L11 (BCL2 like 11)
- BIRC5 (baculoviral IAP repeat containing 5)
- BUB1B (BUB1 mitotic checkpoint serine/threonine kinase B)
- CASP2 (caspase 2)
- CASP3 (caspase 3)
- CASP8 (caspase 8)
- CASP9 (caspase 9)
- CCNB1 (cyclin B1)
- CDK1 (cyclin dependent kinase 1)
- CDK2 (cyclin dependent kinase 2)
- CDKN1A (cyclin dependent kinase inhibitor 1A)
- CDKN2A (cyclin dependent kinase inhibitor 2A)
- CHFR (checkpoint with forkhead and ring finger domains)
- CKM (creatine kinase, M-type)
- CSF2 (colony stimulating factor 2)
- CYP1A2 (cytochrome P450 family 1 subfamily A member 2)
- CYP1B1 (cytochrome P450 family 1 subfamily B member 1)
- CYP2D6 (cytochrome P450 family 2 subfamily D member 6 (gene/pseudogene))
- DBI (diazepam binding inhibitor, acyl-CoA binding protein)
- DPYD (dihydropyrimidine dehydrogenase)
- EGFR (epidermal growth factor receptor)
- EPO (erythropoietin)
- ERBB2 (erb-b2 receptor tyrosine kinase 2)
- F2R (coagulation factor II thrombin receptor)
- FGF2 (fibroblast growth factor 2)
- FMO2 (flavin containing dimethylaniline monoxygenase 2)
- FMO3 (flavin containing dimethylaniline monoxygenase 3)
- GADD45A (growth arrest and DNA damage inducible alpha)
- GAPDH (glyceraldehyde-3-phosphate dehydrogenase)
- H2AX (H2A.X variant histone)
- HRAS (HRas proto-oncogene, GTPase)
- IDH2 (isocitrate dehydrogenase (NADP(+)) 2)
- JUN (Jun proto-oncogene, AP-1 transcription factor subunit)
- KIF12 (kinesin family member 12)
- KIF5A (kinesin family member 5A)
- KIFC3 (kinesin family member C3)
- KLK3 (kallikrein related peptidase 3)
- KRT18 (keratin 18)
- LDHA (lactate dehydrogenase A)
- MAD2L1 (mitotic arrest deficient 2 like 1)
- MAPK1 (mitogen-activated protein kinase 1)
- MAPK3 (mitogen-activated protein kinase 3)
- MCAM (melanoma cell adhesion molecule)
- MCL1 (MCL1 apoptosis regulator, BCL2 family member)
- MCM2 (minichromosome maintenance complex component 2)
- MDM2 (MDM2 proto-oncogene)
- MMP9 (matrix metallopeptidase 9)
- NPPB (natriuretic peptide B)
- NR1I2 (nuclear receptor subfamily 1 group I member 2)
- PARP1 (poly(ADP-ribose) polymerase 1)
- PLA2G4A (phospholipase A2 group IVA)
- PPARG (peroxisome proliferator activated receptor gamma)
- PSIP1 (PC4 and SRSF1 interacting protein 1)
- PTGES (prostaglandin E synthase)
- PTK2 (protein tyrosine kinase 2)
- RAD50 (RAD50 double strand break repair protein)
- RAF1 (Raf-1 proto-oncogene, serine/threonine kinase)
- RB1 (RB transcriptional corepressor 1)
- RGS10 (regulator of G protein signaling 10)
- RGS17 (regulator of G protein signaling 17)
- SOD2 (superoxide dismutase 2)
- TNFRSF10A (TNF receptor superfamily member 10a)
- TNFRSF10B (TNF receptor superfamily member 10b)
- TP53 (tumor protein p53)
- TUBB (tubulin beta class I)
- TYMP (thymidine phosphorylase)
- TYMS (thymidylate synthetase)
- UMPS (uridine monophosphate synthetase)
- UQCRFS1 (ubiquinol-cytochrome c reductase, Rieske iron-sulfur polypeptide 1)
- VEGFA (vascular endothelial growth factor A)
- XIAP (X-linked inhibitor of apoptosis)
- XRCC5 (X-ray repair cross complementing 5)
- XRCC6 (X-ray repair cross complementing 6)
